PMC7555059 F1
Homo sapiens, Enrichr library PFOCR Pathways 2023

Study: PMC7555059
Set type: genes read from a pathway figure of a published paper
Resource: https://pfocr.wikipathways.org/

Genes (9):
BRCA1, RAD51, XRCC1, XRCC4, EXO1, BRCA2, POLE, RAD52, PAXX
